Organism: Mus musculus
Source: Enrichr library Allen Brain Atlas
Set type: genes expressed above or below the brain average in a brain structure
Resource: http://www.brain-map.org/

Up-regulated or higher (301):
Sumo3, Spdef, Kcnrg, Spsb2, Coxfa4l2, Hccs, Hexim2, Top1mt, Trim42, Fmo3, Akap8, Nipbl, Tnfsf14, Kcnj14, Best1, Rab9b, C5ORF63, CYHR1, Cacybp, Prdx2, KIAA1407, Npas1, Rassf6, Pdcl3, ZNF420,
Cyb5d1, Wdr59, St6galnac1, Cdv3, Skap2, Apoh, Lrrc49, Gnat1, Abca1, Cdx4, Spon2, Btbd2, Gsdmd, Nfkbib, Esyt1, Cd55, Plin5, Daam2, Wwox, Slc5a7, Fbxw10, VN1R4, Slc29a2, Gip, Nfatc2,
Dus1l, Dtx3l, Slc6a2, Lrrc10, Tmem121, Uts2, Ube2v2, Zfp526, Supv3l1, Tmem26, Pdcd2, Ca1, Ipo8, Timm10, Dusp22, Isl2, Awat2, Il1rl1, Zfp830, Gamt, Glra4, Slc4a9, Shisal2b, Ptger2, Mrpl21,
S100a14, Trim14, Ubr1, Slbp, Gtf2a1l, Rpl37, Med31, Ufd1, RNF113A, Ninj1, Maoa, Ddx51, Irx3, Vipr2, Plau, Zfp592, Kcnk9, Galc, Slc10a4, Golga4, Clcn5, Kcng2, Tubb4a, Surf2, Kcnj1,
Tmem150b, C19ORF81, Eef1akmt2, C7ORF49, Vwa5a, Parva, Dmp1, Npnt, Adamtsl4, Dbh, Rel, Comtd1, C9ORF89, Scamp1, Mvk, Sdf2, Pappa, Ube2u, Senp5, Fn3k, S1pr2, Mchr1, Traf1, C19ORF45, Crebl2,
Cd86, Iah1, Fkbp11, Bcl2l13, Ube2g2, Ube3d, Zbtb8os, Agmat, Adipor1, DYNLT1, Rfk, Ciao1, Cfap70, Tmem86b, Aldh9a1, Katnip, Leng1, Klk10, Pex6, Pard3b, Dnpep, Rwdd1, Dach2, Ccdc87, C18ORF8,
Zcrb1, Rps20, Casp14, Mrps27, Fen1, Fam8a1, Xk, Cmc1, Eid3, ZNF449, Saxo6, Srpra, Xkr6, Rhcg, Cep290, Pias4, Trim40, C7ORF55, Usp6nl, Runx2, Arhgef18, Ttc36, Utp14a, Cbr1, Metap1,
Brix1, Adora3, Mmp9, Ing3, Spr, C9orf72, Ttk, Trhr, LOC390937, Lcp1, M6pr, Nectin4, Bche, P2ry2, Tacr1, Zfp354b, C11ORF53, Cyp20a1, Wnt10b, Cpne1, Hibch, Pkmyt1, Lipa, Itpr3, Trim39,
Ddx10, Rhbdd3, Fbxl18, Gngt2, Ruvbl2, Awat1, Letm2, Retsat, TPD52L3, Pgm3, Layn, Gne, Glis2, Mogs, Polm, Stk32a, Ap1g2, Zfand2a, Chat, Odf4, Vezf1, Tsks, Rps6kb1, Or4b1, Tasp1,
Igdcc4, Ctsw, Cngb3, Hddc2, Lpcat2, Hsdl1, Itsn2, Gpsm1, Igsf10, Alg2, Vsx1, Tmem102, Lgals1, Sc5d, Shcbp1, Fyttd1, Plcxd3, Yeats2, Fbxo5, Mutyh, Mcam, Ndufb4, Aspscr1, Nif3l1, Col14a1,
Zfp30, Rpain, Pnpla6, Rbak, Idi1, Polg2, Fat1, Calcb, Nol12, P2rx5, Clpb, Galk1, Rpp30, Nsmaf, Muc5b, Tnfrsf17, ACSM2A, Tbc1d8b, Unc5cl, Pstpip1, Tspan12, Pacrg, Pdgfd, Hars1, Golim4,
Crygn, Or51i1, Rnaseh2a, Neurog1, Ccdc110, Ppl, Rxfp3, Slc41a2, Trim24, Rps18, Slc18a3, Ttc23l, Sftpc, Gjd3, Tm2d1, Ell3, Aktip, Neurod4, Dgcr2, Fes, Rac3, Golt1a, Metrn, Reg3a, Upp2,
Rcl1

Down-regulated or lower (300):
1700024G13Rik Abhd15 Acss3 Acvr2a Adam20 Adam29 Adamts15 Adgrv1 Ahsg Aldh1a1 Alg3 Alg9 Alkbh1 Ankrd1 Ankrd34a Ankrd44 Dao Ap1s3 Ap4m1 Apobec4 Aqr Arg1 Arhgap42 Arid5a Arl13a
Aspn Atad2 Atf5 Axl Bhlhe23 Bicc1 Bsx C10ORF62 C11ORF96 C12ORF56 C16ORF52 C1d C1ORF189 C20ORF173 C2ORF88 C3ar1 C4ORF22 C4ORF51 C6ORF141 C8ORF74 C9ORF40 Ccdc134 Ccdc180 Ccdc27 Cct6b
Cd46 Cenph Cfb Chrna1 Ckap2l Cldn19 Clec4g Clpx Clrn1 Cndp1 Cnot8 Cntln Commd1 COMMD3-BMI1 Cox7a1 Crabp2 Crip1 Cst11 Cstf3 Cxcl12 Cxcr4 Cybb Cyp17a1 Cyp1a1 Cysltr2
Cyyr1 D2hgdh Dapp1 Ddr2 Ddx3y Dennd10 Dmrtb1 Dppa2 DUSP13 Eno4 Ephx3 Erbin Ercc8 Exoc6 Fam110d Fgf2 Fjx1 Fktn Foxd1 Foxg1 Foxl1 Fras1 Frmpd2 Gas2l3 Gbp7
Gin1 Gins2 Gp6 Gpr15 Gpr33 Gpx8 Gsc2 Gsx1 H2ac15 H2bc7 Hacd4 Haus4 Hdc Hes1 Hmgb4 Hoxd13 Hpx Hscb Htr5a Hus1 Ifi204 Ifi35 Igsf6 Il13ra1 Il4
Ing5 Inhbc Iqcf1 Islr Itga1 Itga8 Itgad Itgam Kcp Kdm6a Klf11 Klf4 Klf6 Klk12 Klk4 Klrb1 Knl1 Kprp Krt40 Krtcap3 Lama4 Lcn9 LOC100129924 LOC101929327 Lrrk2
Ltf Lysmd3 Mageb5 Matn3 Mboat1 Med7 Mertk Mfsd2b Mier2 Mixl1 Mkrn1 Mmp21 Ms4a13 Ms4a2 Msx1 Mtx2 Mylpf Myo1e Myod1 Nalcn Nccrp1 Ncf2 Nectin2 Nek11 Nek8
Nfe2l2 Nlrc4 Nod2 Npy2r Nrarp Nt5c2 Nt5dc3 Nudt6 Nuf2 Nupr1 Odad4 Oip5 Oit3 Or2t1 Or2v2 Or56a4 Or6k2 Or8d4 Osbpl1a Osgep Pard6g Pcdh8 Pcdhga3 Pcsk4 Plaur
Plcb3 Pnliprp2 Pnrc2 Polq Pou5f1 Ppy Prelid2 Prf1 Prkaa2 Prox1 Prr9 Psmd8 Psme3ip1 Ptcra Ptpn7 Rab34 Ramp2 Rbm44 Rfx2 Rhobtb2 Ripk4 Rnase13 Rnf169 Rnf2 Rnft2
Rpl27 Rsad2 Rtn4rl1 Rybp Cd36 Scarf2 Sectm1b Selenov Senp1 Spic Sh2d1a Sh3yl1 Sim1 Slc11a1 Slc14a2 Slc16a7 Slc16a8 Slc1a3 Slc22a15 Slc22a6 Slc24a4 Gda Slc25a35 Slc26a3 Slc30a1
Slc35e4 Slc6a6 SLCO6A1 Slfnl1 Slurp1 Smtnl2 Spam1 Spmap2l Srpk3 Stoml3 Ston2 Svbp T Taar9 Tagln2 Tap2 Tbc1d21 Tbc1d25 Tceal7 Tceanc Tcp11l2 Tfap2d Tfap2e Tg Tlr9
Tm9sf1 TMEM110-MUSTN1 Tmem119 Tmem171 Tmem196 Tnfsf13 Tnfsf18 Trem1 Trim50 TTC30A Ttll10 Txndc2 Ucma Ucp1 Ulbp1 Ung Unk Usp43 Vax1 Wbp2nl Zfp3 Zfp667 Zfp865 ZNF275 ZNF7

Gene list: intermediate stratum of r1Lim
